GO term: chorismate biosynthetic process
Species: Aspergillus nidulans FGSC A4
Database: Gene Ontology annotations
Description: The chemical reactions and pathways resulting in the formation of the unsymmetrical ether derived from phosphoenolpyruvate and 5-phosphoshikimic acid formed as an intermediate in the biosynthesis of aromatic amino acids and many other compounds.
Identifier: GO:0009423
Synonyms: chorismate anabolism; chorismate biosynthesis; chorismate formation; chorismate synthesis; shikimate pathway
Parent terms: is a dicarboxylic acid biosynthetic process; is a chorismate metabolic process
Aspect: biological process
Evidence codes: IBA biological aspect of ancestor; IEA electronic annotation

Genes annotated directly (6):
- ANIA_01673 (3-deoxy-7-phosphoheptulonate synthase class II): involved in, IEA
- ANIA_05731 (bifunctional chorismate synthase/riboflavin reductase): involved in, IBA; IEA
- ANIA_08886 (repressor protein): involved in, IBA
- aromA: involved in, IBA; IEA
- qutB: involved in, IBA
- qutR: involved in, IBA
